Gene set: ASPC1 PANCREAS
Species: Homo sapiens
Database: Enrichr library Cancer Cell Line Encyclopedia
Set type: genes highly expressed in a cancer cell line relative to other lines
Resource: https://portals.broadinstitute.org/ccle/home

Genes (235):
A1CF, ABCC6, ABTB1, ACBD5, ADAM28, ADCK5, ADGRF1, AKAP19, AKR7A3, ALOX5, ALPG, ALPP, ANKMY1, ANKRD40CL, ANKS4B, ANO1, ANO9, ANXA13, AOC1, APOBEC1, ARPC1A, ATG16L1, B3GALT5-AS1, BACH1, BAIAP3,
BCL2L14, BCO1, BCO2, BRI3, C1QTNF1, C1QTNF12, C2orf72, C4BPB, CALML4, CAPN12, CAPN5, CARHSP1, CARNS1, CDH17, CDHR2, CDHR5, CDKN2B, CDNF, CEACAM1, CEACAM5, CHIC1, CHST4, CIDEC, CLRN3, CNGA1,
CNTFR, COL17A1, CREB3L1, CREB3L3, CREG2, CYB5B, CYP2S1, CYP3A5, CYP3A7, CYP4F12, DHRS9, DIO3OS, DIP2C-AS1, DNTTIP1, DTX2, DTX2P1-UPK3BP1-PMS2P11, DUOX2, EEPD1, EFNB1, EPS8L3, FABP3, FAM234A, FAXDC2, FBP1, FCGBP,
FGD5, FGF19, FHIP1B, FMO5, FOXL1, FRMD8, GCNT3, GCOM1, GLTPD2, GPA33, GPER1, GPR35, GREB1L, HKDC1, HNF1A, HNF4A, HNF4G, HOTAIR, HOTTIP, HOXA11-AS, HOXA13, HOXC11, HSD17B2, HTR1D, IGFBP1,
IL18R1, IL20RA, IL22RA1, IL37, IRAK2, ITGB4, KCTD5, KIAA0040, KIF13B, KLF3-AS1, KLHL3, KLK10, KLK11, KLRC4, LGALS2, LGALS4, LGR5, LGR6, LMTK2, LOC100130502, LOC100133311, LOC100289255, LOC100505746, LOC100505839, LOC100505989,
LOC100506397, LOC100506606, LOC100507321, LOC100507410, LOC146336, LOC284865, LOC285419, LOC338817, LOC400655, LOC440104, LOC93432, LRRC66, LYZ, MIA2, MMP28, MOGAT3, MSLN, MTMR11, MUC13, MUC17, MYO1A, MYO7B, NGEF, NHERF2, NHERF4,
NOS3, NOSTRIN, NR0B2, NR1H3, NR1I2, NR4A2, NR5A2, NT5C3A, OASL, PDK4, PHACTR3, PHETA1, PKDCC, PLA2G10, PLA2R1, PLCD3, PLEKHM1, POF1B, PPP1R36, PROC, PRODH2, PRSS21, PRSS3, PRSS3P2, PSORS1C3,
PTGIS, PTPRH, REG4, RHBDF1, RIOK3, RNF103, RNF39, RNPEPL1, RRN3P3, SAMD12, SEMA4G, SHH, SLC15A1, SLC26A3, SLC30A10, SLC35D3, SLC44A4, SLC44A5, SLC52A3, SLC6A20, SMURF1, SNX12, SPON1, SSTR5, SULT1A2,
TAC3, TCP11L2, TFF2, TJP3, TLDC2, TLR6, TM4SF18, TM4SF20, TM4SF4, TM4SF5, TMC5, TMC7, TMEM127, TMEM176A, TMEM176B, TMEM37, TMPRSS2, TMPRSS5, TNFSF15, TPCN1, TRIM31, TRPM6, TRRAP, TTC22, TUBAL3,
UNC93B1, UPK3B, USH1C, VAV2, VIL1, VNN1, VSTM2L, ZFP57, ZG16B, ZSWIM5
